Disease: Hypospadias, perineal
Species: Homo sapiens
Database: DisGeNET, all sources
UMLS: C0452148
Class: Congenital Abnormality

Score 0.1 to 0.3 (7):
- SRD5A2 (steroid 5 alpha-reductase 2)
- AR (androgen receptor)
- GATA4 (GATA binding protein 4)
- HSD3B2 (hydroxy-delta-5-steroid dehydrogenase, 3 beta- and steroid delta-isomerase 2)
- POR (cytochrome p450 oxidoreductase)
- DHH (desert hedgehog signaling molecule)
- DNAJC19 (DnaJ heat shock protein family (Hsp40) member C19)

Score below 0.1, mostly text-mined (1):
- NR5A1 (nuclear receptor subfamily 5 group A member 1)
